Nitrogen metabolism
Danio rerio, FishEnrichr library KEGG 2019

Set type: genes taking part in a curated pathway

Genes (19):
ca12 ca14 ca2 ca4a ca4b ca4c ca5a ca6 ca7 ca8 ca9 cahz car15 cps1 glud1a glud1b glula glulb glulc
